Organism: Mus musculus
Source: miEAA, GO Annotations indirect mature

microRNAs (1):
mmu-miR-135a-2-3p

microRNA set: taurine metabolic process (GO:0019530)
